Organism: Mus musculus
Source: miEAA, GO Annotations indirect mature

microRNAs (180):
mmu-let-7b-5p, mmu-miR-103-3p, mmu-miR-10a-5p, mmu-miR-10b-5p, mmu-miR-1187, mmu-miR-1192, mmu-miR-1195, mmu-miR-1198-5p, mmu-miR-1199-5p, mmu-miR-124-3p, mmu-miR-124-5p, mmu-miR-125b-5p, mmu-miR-127-3p, mmu-miR-128-3p, mmu-miR-129-5p, mmu-miR-132-3p, mmu-miR-136-5p, mmu-miR-137-3p, mmu-miR-139-3p, mmu-miR-139-5p, mmu-miR-149-5p, mmu-miR-154-5p, mmu-miR-155-5p, mmu-miR-15a-5p, mmu-miR-17-5p,
mmu-miR-181a-5p, mmu-miR-185-5p, mmu-miR-188-5p, mmu-miR-1894-3p, mmu-miR-1894-5p, mmu-miR-190a-5p, mmu-miR-1927, mmu-miR-194-5p, mmu-miR-1960, mmu-miR-1969, mmu-miR-19b-3p, mmu-miR-1b-5p, mmu-miR-200a-3p, mmu-miR-200b-3p, mmu-miR-200c-3p, mmu-miR-204-5p, mmu-miR-205-5p, mmu-miR-211-5p, mmu-miR-212-3p, mmu-miR-212-5p, mmu-miR-22-5p, mmu-miR-223-3p, mmu-miR-24-3p, mmu-miR-26a-5p, mmu-miR-27a-3p,
mmu-miR-27b-3p, mmu-miR-2861, mmu-miR-297a-5p, mmu-miR-297b-3p, mmu-miR-298-5p, mmu-miR-301b-3p, mmu-miR-3064-5p, mmu-miR-3071-5p, mmu-miR-3076-5p, mmu-miR-3082-5p, mmu-miR-3084-3p, mmu-miR-3085-3p, mmu-miR-3086-3p, mmu-miR-3089-3p, mmu-miR-3089-5p, mmu-miR-3091-3p, mmu-miR-3097-3p, mmu-miR-30e-5p, mmu-miR-31-5p, mmu-miR-3103-3p, mmu-miR-3106-5p, mmu-miR-324-3p, mmu-miR-326-3p, mmu-miR-329-3p, mmu-miR-330-5p,
mmu-miR-339-5p, mmu-miR-340-5p, mmu-miR-342-3p, mmu-miR-343, mmu-miR-344d-3p, mmu-miR-344e-3p, mmu-miR-3473a, mmu-miR-3473c, mmu-miR-3474, mmu-miR-34a-5p, mmu-miR-34b-5p, mmu-miR-34c-5p, mmu-miR-362-3p, mmu-miR-362-5p, mmu-miR-369-3p, mmu-miR-370-3p, mmu-miR-374b-5p, mmu-miR-377-3p, mmu-miR-381-3p, mmu-miR-3962, mmu-miR-3967, mmu-miR-3968, mmu-miR-3971, mmu-miR-410-3p, mmu-miR-425-5p,
mmu-miR-429-3p, mmu-miR-452-3p, mmu-miR-466a-3p, mmu-miR-466a-5p, mmu-miR-466b-3p, mmu-miR-466c-3p, mmu-miR-466d-3p, mmu-miR-466d-5p, mmu-miR-466e-3p, mmu-miR-466e-5p, mmu-miR-466f-3p, mmu-miR-466h-3p, mmu-miR-466i-3p, mmu-miR-466i-5p, mmu-miR-466k, mmu-miR-466l-5p, mmu-miR-466m-3p, mmu-miR-466o-3p, mmu-miR-466p-3p, mmu-miR-466p-5p, mmu-miR-466q, mmu-miR-467f, mmu-miR-467g, mmu-miR-495-3p, mmu-miR-509-5p,
mmu-miR-5098, mmu-miR-5100, mmu-miR-5101, mmu-miR-511-3p, mmu-miR-5118, mmu-miR-5119, mmu-miR-5121, mmu-miR-5135, mmu-miR-539-3p, mmu-miR-541-5p, mmu-miR-543-3p, mmu-miR-544-5p, mmu-miR-546, mmu-miR-590-3p, mmu-miR-6365, mmu-miR-665-3p, mmu-miR-666-3p, mmu-miR-669a-3-3p, mmu-miR-669a-3p, mmu-miR-669b-5p, mmu-miR-669c-3p, mmu-miR-669f-3p, mmu-miR-669m-3p, mmu-miR-669n, mmu-miR-669o-3p,
mmu-miR-672-5p, mmu-miR-673-5p, mmu-miR-692, mmu-miR-694, mmu-miR-698-3p, mmu-miR-706, mmu-miR-7073-3p, mmu-miR-709, mmu-miR-712-5p, mmu-miR-713, mmu-miR-717, mmu-miR-741-3p, mmu-miR-743a-3p, mmu-miR-743b-3p, mmu-miR-744-5p, mmu-miR-758-3p, mmu-miR-759, mmu-miR-760-3p, mmu-miR-762, mmu-miR-7b-5p, mmu-miR-804, mmu-miR-872-5p, mmu-miR-876-5p, mmu-miR-880-3p, mmu-miR-882,
mmu-miR-883a-3p, mmu-miR-883a-5p, mmu-miR-883b-3p, mmu-miR-9-5p, mmu-miR-99b-5p

microRNA set: regulation of GTPase activity (GO:0043087)
